# PMC8393872-cancers-13-03970.nxml--Pull-Down

Organism: Homo sapiens
Source: Enrichr library Rummagene signatures
Set type: gene sets mined from supplementary tables of open-access papers
Resource: https://rummagene.com/

Labelled down (23):
- CPS1 (carbamoyl-phosphate synthase 1)
- SRF (serum response factor)
- ACTA2 (actin alpha 2, smooth muscle)
- SHH (sonic hedgehog signaling molecule)
- F2 (coagulation factor II, thrombin)
- CCNB1 (cyclin B1)
- IL6 (interleukin 6)
- PPP3CA (protein phosphatase 3 catalytic subunit alpha)
- CDK16 (cyclin dependent kinase 16)
- SMAD3 (SMAD family member 3)
- CAV1 (caveolin 1)
- KDM6A (lysine demethylase 6A)
- TNF (tumor necrosis factor)
- SMARCA2 (SWI/SNF related BAF chromatin remodeling complex subunit ATPase 2)
- MAPK12 (mitogen-activated protein kinase 12)
- FOS (Fos proto-oncogene, AP-1 transcription factor subunit)
- SHC1 (SHC adaptor protein 1)
- MAP3K5 (mitogen-activated protein kinase kinase kinase 5)
- MAPK3 (mitogen-activated protein kinase 3)
- PXN (paxillin)
- PTPN23 (protein tyrosine phosphatase non-receptor type 23)
- CDK4 (cyclin dependent kinase 4)
- PPARG (peroxisome proliferator activated receptor gamma)

Study: PMC8393872
